Gene list: Lipomyelomeningocele
Species: Homo sapiens
Database: Enrichr library Rare Diseases AutoRIF ARCHS4 Predictions
Set type: genes associated with a disease
Resource: https://amp.pharm.mssm.edu/geneshot/

Genes (200):
ABCA2, ABL1, ACAP3, ACIN1, ACTN4, ADCY3, AFF4, AKT1, ANAPC2, ANKRD52, AP3D1, ARHGAP35, ASXL1, ATAD3A, ATN1, ATRN, ATXN2L, ATXN7L3, BAG6, BCAR1, BLTP2, BRD2, CAPN15, CARM1, CCAR2,
CDC42BPB, CDC42EP1, CENPB, CEP170B, CHD4, CHERP, CLPTM1, CLTC, CLUH, CNOT1, CNOT12, CNOT3, CPSF1, CPSF7, DCTN1, DDB1, DHX37, DIDO1, DNM2, DVL1, DVL3, DYNC1H1, EEF2, EIF3B, EIF4G1,
EP400, ERF, FAM168B, FASN, FBXL19, FLNA, FLNB, GANAB, GATAD2A, GBF1, GCN1, GNB1, GTF3C1, HCFC1, HDLBP, HECTD4, HMGXB3, HNRNPL, HNRNPUL1, HTT, HUWE1, ILF3, INCENP, INF2, INPPL1,
INTS1, IPO7, ITPR3, KDM5C, KHSRP, KLC2, KMT2B, LARP1, LMNB2, LONP1, LRP5, LRRC59, MACF1, MAZ, MCM3AP, MEGF8, MICAL3, MINK1, MKI67, MOGS, MPRIP, MTA1, MTCL2, MTOR, MYBBP1A,
MYH9, NACC1, NCOR2, NDST1, NELFB, NEURL4, NFE2L1, NOMO1, NOP9, NPLOC4, NSD2, NUMA1, NUP153, PCNX3, PHRF1, PI4KA, PIEZO1, PIP5K1A, PKD1, PKD1P1, PKM, PLCG1, PLEC, PLXNA1, PLXNB2,
POLR2A, POM121, PPP5C, PPP6R1, PRKDC, PRPF19, PRPF8, PRR12, PRRC2A, PRRC2B, PTBP1, PTPA, PTPN11, PTPN23, RAD23B, RAI1, RANGAP1, REXO1, RNF40, RP11-1212A22.1, RP11-958N24.1, RPTOR, RRBP1, SAMD4B, SBF1,
SCAF1, SCRIB, SEC16A, SEC61A1, SENP3, SETD1A, SF1, SF3A2, SIN3B, SKI, SLC12A4, SLC4A2, SLC7A1, SMG5, SMPD4, SNRNP200, SNRNP70, SPTAN1, SPTBN1, SPTBN2, SRCAP, SREBF2, SRRM2, STRN4, SUPT5H,
SUPT6H, SYMPK, TAF15, TAOK2, TASOR2, TBC1D9B, TCF20, TMEM63B, TNPO2, TNRC18, TRAPPC10, TRIM28, TRIO, TRIP12, TRRAP, U2AF2, UBE3C, UBR4, UPF1, URB1, USP5, VARS1, WNK1, ZC3H7B, ZDHHC5
